Relations of Homo sapiens DYRK3 in curated interaction databases, through Pathway Commons

DYRK3 interacts with ATP5MF (IntAct/BioGRID) [PMID 32707033]; CIT (BioGRID) [PMID 31586073]; DCTN2 (IntAct/BioGRID) [PMID 32707033]; ECM1 (IntAct/BioGRID) [PMID 32707033]; EGFR (BioGRID) [PMID 28065597]; EIF2S1 (IntAct/BioGRID) [PMID 32707033]; EIF3E (IntAct/BioGRID) [PMID 32707033]; EIF3F (IntAct/BioGRID) [PMID 32707033]; EIF3K (IntAct/BioGRID) [PMID 32707033]; EIF3L (IntAct/BioGRID) [PMID 32707033]; FBXO25 (BioGRID) [PMID 23940030]; GDPD3 (IntAct/BioGRID) [PMID 32707033]; GORASP2 (IntAct/BioGRID) [PMID 32296183]; GSDMA (IntAct/BioGRID) [PMID 32707033]; HSPB1 (IntAct/BioGRID) [PMID 32707033]; LACRT (IntAct/BioGRID) [PMID 32707033]; NEDD4L (BioGRID) [PMID 19953087]; NEK4 (IntAct/BioGRID) [PMID 25798074]; PKM (IntAct) [PMID 24606918]; PRNP (IntAct/BioGRID) [PMID 18482256]; SERPINB3 (IntAct/BioGRID) [PMID 32707033]; SF3B6 (IntAct/BioGRID) [PMID 32707033]; SIRT1 (IntAct) [PMID 20167603]; SMU1 (BioGRID) [PMID 29507117]; SNRPB2 (IntAct/BioGRID) [PMID 32707033].
DYRK3 interacts with SORL1 (IntAct/BioGRID) [PMID 23602568]; TGM1 (IntAct/BioGRID) [PMID 32707033]; TPM1 (IntAct/BioGRID) [PMID 32707033]; TPM2 (IntAct/BioGRID) [PMID 32707033]; TPM3 (IntAct/BioGRID) [PMID 32707033]; TPM4 (IntAct/BioGRID) [PMID 32707033]; TRMT61A (IntAct/BioGRID) [PMID 32707033].